Organism: Gallus gallus
Source: miRDB v6.0
Method: targets predicted by MirTarget, scored from 50 to 100; a score above 80 is most likely real

Predicted targets, score 80 to 90 (89):
- ACPP (acid phosphatase, prostate)
- ACTG1L (actin gamma 1 like)
- ADAMTS5 (ADAM metallopeptidase with thrombospondin type 1 motif 5)
- AKR1B1 (aldo-keto reductase family 1, member B10 (aldose reductase))
- ANKLE2 (ankyrin repeat and LEM domain containing 2)
- ANP32A (acidic nuclear phosphoprotein 32 family member A)
- ARFGAP3 (ADP ribosylation factor GTPase activating protein 3)
- BCCIP (BRCA2 and CDKN1A interacting protein)
- BEND3 (BEN domain containing 3)
- BICD1 (BICD cargo adaptor 1)
- BTAF1 (B-TFIID TATA-box binding protein associated factor 1)
- C6orf106 (C6orf106 homolog)
- CAMSAP2 (calmodulin regulated spectrin associated protein family member 2)
- CCSER1 (coiled-coil serine rich protein 1)
- CFAP20 (cilia and flagella associated protein 20)
- CFL2 (cofilin 2)
- CLVS2 (clavesin 2)
- CNIH1 (cornichon family AMPA receptor auxiliary protein 1)
- CNKSR2 (connector enhancer of kinase suppressor of Ras 2)
- COX19 (COX19, cytochrome c oxidase assembly factor)
- CTBS (chitobiase)
- DCUN1D3 (defective in cullin neddylation 1 domain containing 3)
- DCUN1D4 (defective in cullin neddylation 1 domain containing 4)
- DGKD (diacylglycerol kinase delta)
- DYRK2 (dual specificity tyrosine phosphorylation regulated kinase 2)
- EGLN3 (egl-9 family hypoxia inducible factor 3)
- ESYT2 (extended synaptotagmin 2)
- FOXO3 (forkhead box O3)
- GAB2 (GRB2 associated binding protein 2)
- GABARAPL2 (GABA type A receptor associated protein like 2)
- GAS2 (growth arrest specific 2)
- GLCCI1 (glucocorticoid induced 1)
- GPR27 (G protein-coupled receptor 27)
- GRK3 (G protein-coupled receptor kinase 3)
- H2AX (H2A.X variant histone)
- HN1 (hematological and neurological expressed 1)
- HS1BP3 (HCLS1 binding protein 3)
- IDUA (iduronidase, alpha-L-)
- KCNA6 (potassium voltage-gated channel subfamily A member 6)
- KDM2B (lysine demethylase 2B)
- KIF5B (kinesin family member 5B)
- KYAT1 (kynurenine aminotransferase 1)
- L3MBTL3 (L3MBTL histone methyl-lysine binding protein 3)
- LOC107055037 (uncharacterized LOC107055037)
- LOC121106470 (deaminated glutathione amidase-like)
- LOC428824 (SITS-binding protein-like)
- LOC769755 (magnesium transporter NIPA2-like)
- MACO1 (macoilin 1)
- MAP4K4 (mitogen-activated protein kinase kinase kinase kinase 4)
- MCU (mitochondrial calcium uniporter)
- MIB1 (mindbomb E3 ubiquitin protein ligase 1)
- MMP16 (matrix metallopeptidase 16)
- MPLKIP (M-phase specific PLK1 interacting protein)
- NFATC3 (nuclear factor of activated T-cells 3)
- NLRP1L (transmembrane protein 40)
- NPAS2 (neuronal PAS domain protein 2)
- NREP (neuronal regeneration related protein)
- NRXN3 (neurexin 3)
- OLFM1 (olfactomedin 1)
- ONECUT1 (one cut homeobox 1)
- PAIP2B (poly(A) binding protein interacting protein 2B)
- PDE7A (phosphodiesterase 7A)
- PPP1R3D (protein phosphatase 1 regulatory subunit 3D)
- PPP2R5E (protein phosphatase 2 regulatory subunit B'epsilon)
- PRL2 (prolactin 2)
- RAD21 (RAD21 cohesin complex component)
- RAD54B (RAD54 homolog B (S. cerevisiae))
- RND3 (Rho family GTPase 3)
- RWDD4 (RWD domain containing 4)
- SALL3 (spalt like transcription factor 3)
- SEMA3E (semaphorin 3E)
- SETD5 (SET domain containing 5)
- SGK3 (serum/glucocorticoid regulated kinase family, member 3)
- SPATA6 (spermatogenesis associated 6)
- SPATA7 (spermatogenesis associated 7)
- SPOCK1 (SPARC/osteonectin, cwcv and kazal like domains proteoglycan 1)
- TAFA3 (TAFA chemokine like family member 3)
- TIAL1 (TIA1 cytotoxic granule associated RNA binding protein like 1)
- TJAP1 (tight junction associated protein 1)
- TMEM161B (transmembrane protein 161B)
- TMEM50B (transmembrane protein 50B)
- TMX3 (thioredoxin related transmembrane protein 3)
- TPPP (tubulin polymerization promoting protein)
- TUBGCP5 (tubulin gamma complex associated protein 5)
- USP9 (ubiquitin specific peptidase 9)
- VPS13A (vacuolar protein sorting 13 homolog A)
- YWHAG (tyrosine 3-monooxygenase/tryptophan 5-monooxygenase activation protein gamma)
- ZNF326 (zinc finger protein 326)
- ZNF521 (zinc finger protein 521)

Predicted targets, score 90 to 100 (34):
LACTBL1 AFDN ARID2 MLC1 KLF9 XKR6 DNAJC13 CERK SOX5 GRM3 KLF7 LZTS3 LIN28B CARF PTBP2 EPB41L4A PHF20L1 ZBTB26 EPHA3 MIDEAS FDX1B CDK19 ZNF516 EP300 TMEM168
SS18 HHIP SALL1 LEMD3 SLC6A1 RPS6KC1 PAPD5 EDIL3 RASA1

Transcript models since retired from RefSeq, score 80 or more (75):
XM_001231916 XM_003641316 XM_003641328 XM_003642394 XM_004935074 XM_004937551 XM_004937554 XM_004939804 XM_004940192 XM_004941554 XM_004942633 XM_004943525 XM_015272648 XM_015273600 XM_015275131 XM_015275322 XM_015275494 XM_015275753 XM_015275967 XM_015277279 XM_015278496 XM_015278951 XM_015279386 XM_015279387 XM_015280129
XM_015280132 XM_015281400 XM_015281985 XM_015282365 XM_015283228 XM_015283741 XM_015283742 XM_015283778 XM_015283890 XM_015284547 XM_015285367 XM_015286401 XM_015286402 XM_015286403 XM_015286404 XM_015286405 XM_015286406 XM_015286407 XM_015286408 XM_015286409 XM_015286410 XM_015286411 XM_015286424 XM_015286425 XM_015286426
XM_015286428 XM_015286429 XM_015286430 XM_015286431 XM_015286432 XM_015287275 XM_015287276 XM_015287278 XM_015287280 XM_015287281 XM_015287892 XM_015288288 XM_015288709 XM_015290204 XM_015290218 XM_015290225 XM_015290461 XM_015290471 XM_015290737 XM_015290738 XM_015291780 XM_015294823 XM_015295400 XM_015299768 XM_421946

microRNA: gga-miR-132a-3p
